# 16203770-Table3

Organism: Homo sapiens
Source: Harmonizome dataset GeneSigDB Published Gene Signatures
Set type: PubMedID
Association: gene-PubMedID associations by PubMedID of publication reporting gene signature
Measurement: association by data aggregation

Genes (28):
GADD45B, LPAR2, COX8A, THBS1, KLK2, MCL1, GADD45G, MIF, KLK3, CDH11, VWF, PHB2, PECAM1, CCN3, COX7C, TACSTD2, FN1, PRPF19, TRAF5, DST, SDC2, GREB1, SOD2, LMO2, NDUFA13,
STAT5B, EIF4E2, TEK

Study: PMID:16203770
Link: http://genesigdb.org/genesigdb/signaturedetail.jsp?signatureId=16203770-Table3
